# PMC6503873-aging-11-101904-s002.xlsx-Y Vs O ECC-Unique Young Up-Regulated

Organism: Homo sapiens
Source: Enrichr library Rummagene signatures
Set type: gene sets mined from supplementary tables of open-access papers
Resource: https://rummagene.com/

Labelled up (80):
- ANKRD28 (ankyrin repeat domain 28)
- ATOSB (atos homolog B)
- BLTP3B (bridge-like lipid transfer protein family member 3B)
- CALU (calumenin)
- CCDC136 (coiled-coil domain containing 136)
- CD63 (CD63 molecule)
- CHRND (cholinergic receptor nicotinic delta subunit)
- CHST1 (carbohydrate sulfotransferase 1)
- CHST2 (carbohydrate sulfotransferase 2)
- CLDN12 (claudin 12)
- CTSB (cathepsin B)
- CYRIA (CYFIP related Rac1 interactor A)
- DDIT3 (DNA damage inducible transcript 3)
- DOK7 (docking protein 7)
- DTX4 (deltex E3 ubiquitin ligase 4)
- EEA1 (early endosome antigen 1)
- ETF1 (eukaryotic translation termination factor 1)
- FABP3 (fatty acid binding protein 3)
- FAM131A (family with sequence similarity 131 member A)
- FAM13B (family with sequence similarity 13 member B)
- FAM20B (FAM20B glycosaminoglycan xylosylkinase)
- FBXO34 (F-box protein 34)
- FRMD6 (FERM domain containing 6)
- GDNF (glial cell derived neurotrophic factor)
- GFOD2 (Gfo/Idh/MocA-like oxidoreductase domain containing 2)
- GLUL (glutamate-ammonia ligase)
- GPX3 (glutathione peroxidase 3)
- HIF1A (hypoxia inducible factor 1 subunit alpha)
- HOMER1 (homer scaffold protein 1)
- IGFN1 (immunoglobulin like and fibronectin type III domain containing 1)
- KATNA1 (katanin catalytic subunit A1)
- KBTBD8 (kelch repeat and BTB domain containing 8)
- KCNC4 (potassium voltage-gated channel subfamily C member 4)
- KIAA0930 (KIAA0930)
- LATS2 (large tumor suppressor kinase 2)
- LNPEP (leucyl and cystinyl aminopeptidase)
- LRFN4 (leucine rich repeat and fibronectin type III domain containing 4)
- LRRC59 (leucine rich repeat containing 59)
- LZTS1 (leucine zipper tumor suppressor 1)
- MAFA (MAF bZIP transcription factor A)
- MAP1A (microtubule associated protein 1A)
- MAP3K8 (mitogen-activated protein kinase kinase kinase 8)
- MAPKAPK3 (MAPK activated protein kinase 3)
- MRAS (muscle RAS oncogene homolog)
- MYO5A (myosin VA)
- NABP1 (nucleic acid binding protein 1)
- NCAM1 (neural cell adhesion molecule 1)
- NIBAN1 (niban apoptosis regulator 1)
- NR4A1 (nuclear receptor subfamily 4 group A member 1)
- ODC1 (ornithine decarboxylase 1)
- ORAI2 (ORAI calcium release-activated calcium modulator 2)
- OSGEP (O-sialoglycoprotein endopeptidase)
- PBDC1 (polysaccharide biosynthesis domain containing 1)
- PELO (pelota mRNA surveillance and ribosome rescue factor)
- PLA2G15 (phospholipase A2 group XV)
- PLEKHA4 (pleckstrin homology domain containing A4)
- PLXNA2 (plexin A2)
- RAPGEF2 (Rap guanine nucleotide exchange factor 2)
- RTL6 (retrotransposon Gag like 6)
- S100A16 (S100 calcium binding protein A16)
- S100A6 (S100 calcium binding protein A6)
- SCX (scleraxis bHLH transcription factor)
- SFMBT1 (Scm like with four mbt domains 1)
- SH3GL1 (SH3 domain containing GRB2 like 1, endophilin A2)
- SLC19A2 (solute carrier family 19 member 2)
- SLC31A2 (solute carrier family 31 member 2)
- SLC38A1 (solute carrier family 38 member 1)
- SMAD3 (SMAD family member 3)
- SOX9 (SRY-box transcription factor 9)
- TRIM63 (tripartite motif containing 63)
- TSPAN5 (tetraspanin 5)
- TUBA4A (tubulin alpha 4a)
- TULP4 (TUB like protein 4)
- TXNDC11 (thioredoxin domain containing 11)
- UBC (ubiquitin C)
- USP2 (ubiquitin specific peptidase 2)
- VCL (vinculin)
- WNT9A (Wnt family member 9A)
- ZBTB10 (zinc finger and BTB domain containing 10)
- ZBTB49 (zinc finger and BTB domain containing 49)

Study: PMC6503873
